Set: phosphate ion homeostasis
Species: Homo sapiens
Database: Harmonizome dataset GO Biological Process Annotations 2023
Description: Any process involved in the maintenance of an internal steady state of phosphate ions within an organism or cell. (Gene Ontology, GO_0055062)
Link: http://amigo.geneontology.org/amigo/term/GO_0055062
Set type: biological process
Association: gene-biological process associations from curated gene annotations
Measurement: association by literature curation

Genes (13):
FGFR4 GCM2 SLC34A2 ABCC6 FGF23 SLC17A8 SLC34A1 SFRP4 SLC17A6 XPR1 ENPP1 TMEM174 SLC34A3
